Organism: Mus musculus
Source: Enrichr library MGI Mammalian Phenotype Level 4 2024
Set type: genes associated with a phenotype
Resource: http://www.informatics.jax.org/

Genes (18):
- Grid1 (glutamate receptor, ionotropic, delta 1)
- Cldn11 (claudin 11)
- Pou1f1 (POU domain, class 1, transcription factor 1)
- Slc4a11 (solute carrier family 4, sodium bicarbonate transporter-like, member 11)
- Cachd1 (cache domain containing 1)
- Hgf (hepatocyte growth factor)
- Pou3f4 (POU domain, class 3, transcription factor 4)
- S1pr2 (sphingosine-1-phosphate receptor 2)
- Slc12a6 (solute carrier family 12, member 6)
- Atp6v1b1 (ATPase, H+ transporting, lysosomal V1 subunit B1)
- Scarb2 (scavenger receptor class B, member 2)
- Fgfr1 (fibroblast growth factor receptor 1)
- Slc26a4 (solute carrier family 26, member 4)
- Wfs1 (wolframin ER transmembrane glycoprotein)
- Fbxo11 (F-box protein 11)
- Tyrp1 (tyrosinase-related protein 1)
- Gjb6 (gap junction protein, beta 6)
- Usp53 (ubiquitin specific peptidase 53)

Gene list: Decreased Endocochlear Potential MP:0004411
